Organism: Drosophila melanogaster
Source: Alliance of Genome Resources curated wild-type expression

Genes expressed here (120):
- acj6 (abnormal chemosensory jump 6): (embryonic stage 12, RNA in situ); (embryonic stage 11, RNA in situ)
- Act87E (Actin 87E): (embryonic stage 12, RNA in situ); (embryonic stage 11, RNA in situ)
- AdamTS-A (ADAM metallopeptidase with thrombospondin type 1 motif A): (embryonic stage 13, RNA in situ) PMID:23536567; (embryonic stage 14, RNA in situ) PMID:23536567; 3 more
- Ahcy (Adenosylhomocysteinase): (embryonic stage 12, RNA in situ); (embryonic stage 11, RNA in situ)
- aos (argos): (embryonic stage 11, RNA in situ); (embryonic stage 12, RNA in situ)
- ArgRS (Arginyl-tRNA synthetase): (embryonic stage 11, RNA in situ); (embryonic stage 12, RNA in situ)
- ATPsynD (ATP synthase, subunit D): (embryonic stage 12, RNA in situ); (embryonic stage 11, RNA in situ)
- ATPsynG (ATP synthase, subunit G): (embryonic stage 11, RNA in situ); (embryonic stage 12, RNA in situ)
- bab2 (bric a brac 2): (embryonic stage 11, RNA in situ); (embryonic stage 12, RNA in situ)
- beat-IIa (beaten path IIa): (embryonic stage 11, RNA in situ); (embryonic stage 12, RNA in situ)
- bin (biniou): (embryonic stage 11, immunohistochemistry) PMID:11691840; (embryonic stage 14, immunohistochemistry) PMID:11691840; 6 more
- bwa (brain washing): (embryonic stage 11, RNA in situ); (embryonic stage 12, RNA in situ)
- byn (brachyenteron): (gastrula stage, immunohistochemistry) PMID:10457009; (embryonic stage 5, immunohistochemistry) PMID:10457009; 9 more
- Cdep (Chondrocyte-derived ezrin-like domain containing protein): (embryonic stage 11, RNA in situ); (embryonic stage 12, RNA in situ)
- CG10428 (uncharacterized protein): (embryonic stage 12, RNA in situ); (embryonic stage 11, RNA in situ)
- CG10462 (uncharacterized protein): (embryonic stage 12, RNA in situ); (embryonic stage 11, RNA in situ)
- CG11444 (uncharacterized protein): (embryonic stage 11, RNA in situ); (embryonic stage 12, RNA in situ)
- CG11583 (uncharacterized protein): (embryonic stage 11, RNA in situ); (embryonic stage 12, RNA in situ)
- CG13005 (uncharacterized protein): (embryonic stage 12, RNA in situ); (embryonic stage 11, RNA in situ)
- CG13185 (uncharacterized protein): (embryonic stage 12, RNA in situ); (embryonic stage 11, RNA in situ)
- CG1354 (uncharacterized protein): (embryonic stage 12, RNA in situ); (embryonic stage 11, RNA in situ)
- CG1463 (uncharacterized protein): (embryonic stage 12, RNA in situ); (embryonic stage 11, RNA in situ)
- CG14687 (uncharacterized protein): (embryonic stage 11, RNA in situ); (embryonic stage 12, RNA in situ)
- CG31038 (uncharacterized protein): (embryonic stage 11, RNA in situ); (embryonic stage 12, RNA in situ)
- CG3224 (uncharacterized protein): (embryonic stage 12, RNA in situ); (embryonic stage 11, RNA in situ)
- CG32369 (uncharacterized protein): (embryonic stage 12, RNA in situ); (embryonic stage 11, RNA in situ)
- CG32500 (uncharacterized protein): (embryonic stage 12, RNA in situ); (embryonic stage 11, RNA in situ)
- CG32813 (uncharacterized protein): (embryonic stage 12, RNA in situ); (embryonic stage 11, RNA in situ)
- CG32857 (uncharacterized protein): (embryonic stage 11, RNA in situ); (embryonic stage 12, RNA in situ)
- CG33502 (uncharacterized protein): (embryonic stage 11, RNA in situ); (embryonic stage 12, RNA in situ)
- CG3434 (uncharacterized protein): (embryonic stage 12, RNA in situ); (embryonic stage 11, RNA in situ)
- CG3625 (uncharacterized protein): (embryonic stage 11, RNA in situ); (embryonic stage 12, RNA in situ)
- CG3663 (uncharacterized protein): (embryonic stage 11, RNA in situ); (embryonic stage 12, RNA in situ)
- CG3808 (uncharacterized protein): (embryonic stage 11, RNA in situ); (embryonic stage 12, RNA in situ)
- CG4619 (uncharacterized protein): (embryonic stage 11, RNA in situ); (embryonic stage 12, RNA in situ)
- CG4882 (uncharacterized protein): (embryonic stage 11, RNA in situ); (embryonic stage 12, RNA in situ)
- CG5033 (uncharacterized protein): (embryonic stage 12, RNA in situ); (embryonic stage 11, RNA in situ)
- CG5080 (uncharacterized protein): (embryonic stage 11, RNA in situ) PMID:22378636
- CG5641 (uncharacterized protein): (embryonic stage 12, RNA in situ); (embryonic stage 11, RNA in situ)
- CG7215 (uncharacterized protein): (embryonic stage 12, RNA in situ); (embryonic stage 11, RNA in situ)
- CG7655 (uncharacterized protein): (embryonic stage 11, RNA in situ); (embryonic stage 12, RNA in situ)
- CG7841 (uncharacterized protein): (embryonic stage 11, RNA in situ); (embryonic stage 12, RNA in situ)
- CG8064 (uncharacterized protein): (embryonic stage 11, RNA in situ); (embryonic stage 12, RNA in situ)
- CG8526 (uncharacterized protein): (embryonic stage 11, RNA in situ); (embryonic stage 12, RNA in situ)
- CG8531 (uncharacterized protein): (embryonic stage 11, RNA in situ); (embryonic stage 12, RNA in situ)
- CG9416 (uncharacterized protein): (embryonic stage 12, RNA in situ); (embryonic stage 11, RNA in situ)
- CG9663 (uncharacterized protein): (embryonic stage 12, RNA in situ); (embryonic stage 11, RNA in situ)
- CG9799 (uncharacterized protein): (embryonic stage 11, RNA in situ); (embryonic stage 12, RNA in situ)
- chn (charlatan): (embryonic stage 11, RNA in situ); (embryonic stage 12, RNA in situ)
- clu (clueless): (embryonic stage 11, RNA in situ); (embryonic stage 12, RNA in situ)
- cpo (couch potato): (embryonic stage 13, in situ reporter) PMID:15366011; (embryonic stage 12, immunohistochemistry) PMID:15366011; 4 more
- croc (crocodile): (embryonic stage 15, in situ reporter) PMID:10457009; (embryonic stage 16, in situ reporter) PMID:10457009; 8 more
- Delta (delta): (embryonic stage 12, RNA in situ); (embryonic stage 11, RNA in situ)
- Dg (Dystroglycan): (embryonic stage 14, immunohistochemistry) PMID:17215867; (embryonic stage 12, immunohistochemistry) PMID:17215867; 2 more
- Dld: (embryonic stage 12, RNA in situ); (embryonic stage 11, RNA in situ)
- Doc2 (Dorsocross2): (embryonic stage 12, RNA in situ); (embryonic stage 11, RNA in situ)
- Dp (DP transcription factor): (embryonic stage 11, RNA in situ); (embryonic stage 12, RNA in situ)
- E(spl)mbeta-HLH (Enhancer of split mbeta, helix-loop-helix): (embryonic stage 11, RNA in situ); (embryonic stage 12, RNA in situ)
- egl (egalitarian): (embryonic stage 11, RNA in situ); (embryonic stage 12, RNA in situ)
- eya (eyes absent): (embryonic stage 11, RNA in situ); (embryonic stage 12, RNA in situ)
- gol (goliath): (embryonic stage 12, RNA in situ); (embryonic stage 11, RNA in situ)
- Grip (Glutamate receptor interacting protein): (embryonic stage 12, RNA in situ); (embryonic stage 11, RNA in situ)
- hfw (halfway): (embryonic stage 11, RNA in situ); (embryonic stage 12, RNA in situ)
- HLH54F (HLH54F): (embryonic stage 13, in situ reporter) PMID:22609944; (embryonic stage 11, in situ reporter) PMID:22609944; 7 more
- Hsdl2 (Hydroxysteroid dehydrogenase like 2): (embryonic stage 12, RNA in situ); (embryonic stage 11, RNA in situ)
- htl (heartless): (embryonic stage 10, immunohistochemistry) PMID:15366011; (embryonic stage 10, RNA in situ) PMID:15366011; 6 more
- kon (kon-tiki): (embryonic stage 11, RNA in situ); (embryonic stage 12, RNA in situ)
- lmd (lame duck): (embryonic stage 11, RNA in situ); (embryonic stage 12, RNA in situ)
- Lmpt (Limpet): (embryonic stage 12, RNA in situ); (embryonic stage 11, RNA in situ)
- Lmx1a (LIM homeobox transcription factor 1 alpha): (embryonic stage 11, RNA in situ); (embryonic stage 12, RNA in situ)
- mbc (myoblast city): (embryonic stage 11, RNA in situ); (embryonic stage 12, RNA in situ)
- Mef2 (Myocyte enhancer factor 2): (embryonic stage 13, immunohistochemistry) PMID:15366011; (embryonic stage 11, RNA in situ); 2 more
- mEFG1 (mitochondrial translation elongation factor G 1): (embryonic stage 12, RNA in situ); (embryonic stage 11, RNA in situ)
- meso18E (meso18E): (embryonic stage 12, RNA in situ); (embryonic stage 11, RNA in situ)
- mew (multiple edematous wings): (embryonic stage 11, RNA in situ); (embryonic stage 11, RNA in situ) PMID:21949686; 3 more
- mib2 (mind bomb 2): (embryonic stage 11, RNA in situ); (embryonic stage 12, RNA in situ); 1 more
- miple1 (midkine and pleiotrophin 1): (embryonic stage 12, RNA in situ); (embryonic stage 11, RNA in situ)
- miple2 (midkine and pleiotrophin 2): (embryonic stage 11, RNA in situ); (embryonic stage 12, RNA in situ)
- moody (moody): (embryonic stage 9, RNA in situ) PMID:14691551
- Nacalpha (Nascent polypeptide associated complex protein alpha subunit): (embryonic stage 12, RNA in situ); (embryonic stage 11, RNA in situ)
- nclb (no child left behind): (embryonic stage 12, RNA in situ); (embryonic stage 11, RNA in situ)
- Nep2 (Neprilysin 2): (embryonic stage 10, RNA in situ) PMID:17157960
- Noc1 (Nucleolar complex protein 1): (embryonic stage 12, RNA in situ); (embryonic stage 11, RNA in situ)
- Noc2 (Nucleolar complex protein 2): (embryonic stage 11, RNA in situ); (embryonic stage 12, RNA in situ)
- Non3 (Novel nucleolar protein 3): (embryonic stage 11, RNA in situ); (embryonic stage 12, RNA in situ)
- nst (nesthocker): (embryonic stage 12, RNA in situ); (embryonic stage 11, RNA in situ)
- Nup50 (Nucleoporin 50kD): (embryonic stage 12, RNA in situ); (embryonic stage 11, RNA in situ)
- orion (orion): (embryonic stage 12, RNA in situ); (embryonic stage 11, RNA in situ)
- Pdp (Pyruvate dehydrogenase phosphatase): (embryonic stage 11, RNA in situ); (embryonic stage 12, RNA in situ)
- Phb2 (Prohibitin 2): (embryonic stage 12, RNA in situ); (embryonic stage 11, RNA in situ)
- porin (porin): (embryonic stage 11, RNA in situ); (embryonic stage 12, RNA in situ)
- Prx5 (Peroxiredoxin 5): (embryonic stage 12, RNA in situ); (embryonic stage 11, RNA in situ)
- pths (porthos): (embryonic stage 11, RNA in situ); (embryonic stage 12, RNA in situ)
- puc (puckered): (embryonic stage 14, in situ reporter) PMID:17915206; (embryonic stage 13, in situ reporter) PMID:17915206
- RasGAP1 (Ras GTPase activating protein 1): (embryonic stage 15, in situ reporter) PMID:17915206; (embryonic stage 12, in situ reporter) PMID:17915206; 3 more
- Rbpn-5 (Rabaptin-5): (embryonic stage 11, RNA in situ); (embryonic stage 12, RNA in situ)
- Reg-2 (Rhythmically expressed gene 2): (embryonic stage 12, RNA in situ); (embryonic stage 11, RNA in situ)
- rept (reptin): (embryonic stage 12, RNA in situ); (embryonic stage 11, RNA in situ)
- RhoGAP19D (Rho GTPase activating protein at 19D): (embryonic stage 12, RNA in situ); (embryonic stage 11, RNA in situ)
- rl (rolled): (embryonic stage 12, immunohistochemistry) PMID:15366011
- row (relative of woc): (embryonic stage 12, RNA in situ); (embryonic stage 11, RNA in situ)
- Rs1 (Rs1): (embryonic stage 12, RNA in situ); (embryonic stage 11, RNA in situ)
- Sirup (Starvation-upregulated protein): (embryonic stage 12, RNA in situ); (embryonic stage 11, RNA in situ)
- sn (singed): (embryonic stage 12, RNA in situ); (embryonic stage 11, RNA in situ)
- Sox14 (Sox box protein 14): (embryonic stage 12, RNA in situ); (embryonic stage 11, RNA in situ)
- su(Hw) (suppressor of Hairy wing): (embryonic stage 11, RNA in situ); (embryonic stage 12, RNA in situ)
- Tasp1 (Taspase 1): (embryonic stage 11, RNA in situ); (embryonic stage 12, RNA in situ)
- tey (teyrha-meyrha): (embryonic stage 12, RNA in situ); (embryonic stage 11, in situ reporter) PMID:15366011; 5 more
- Tsp (Thrombospondin): (embryonic stage 11, RNA in situ); (embryonic stage 12, RNA in situ)
- ttm50 (tiny tim 50): (embryonic stage 12, RNA in situ); (embryonic stage 11, RNA in situ)
- twi (twist): (embryonic stage 11, RNA in situ); (embryonic stage 12, RNA in situ)
- tx (taxi): (embryonic stage 11, RNA in situ); (embryonic stage 12, RNA in situ)
- U3-55K (U3 small nuclear riboprotein factor 55K): (embryonic stage 11, RNA in situ); (embryonic stage 12, RNA in situ)
- Vha68-1 (Vacuolar H[+] ATPase 68kD subunit 1): (embryonic stage 11, RNA in situ); (embryonic stage 12, RNA in situ)
- VhaSFD (Vacuolar H[+]-ATPase SFD subunit): (embryonic stage 11, RNA in situ); (embryonic stage 12, RNA in situ)
- vig (vasa intronic gene): (embryonic stage 12, RNA in situ); (embryonic stage 11, RNA in situ)
- vimar (visceral mesodermal armadillo-repeats): (embryonic stage 12, RNA in situ); (embryonic stage 11, RNA in situ)
- wcd (wicked): (embryonic stage 12, RNA in situ); (embryonic stage 11, RNA in situ)
- wgn (wengen): (embryonic stage 12, RNA in situ); (embryonic stage 11, RNA in situ)
- Wnt4 (Wnt oncogene analog 4): (embryonic stage 12, RNA in situ); (embryonic stage 11, RNA in situ)

Further genes annotated to more specific terms (7):
- Pax (Paxillin)
- bap (bagpipe)
- Cf2 (Chorion factor 2)
- robo1 (roundabout 1)
- Con (Connectin)
- sli (slit)
- robo2 (roundabout 2)

Structure: longitudinal trunk visceral muscle primordium
This primordium first becomes distinct at around stage 11 as a group of cells at the posterior tip of the trunk visceral mesoderm (the tail end of the germ-band). During germ-band retraction these cells migrate anteriorly and split into two clusters - one on either side of the posterior midgut primordium. When these cell reach the anterior tip of the posterior midgut primordium they disperse anteriorly as two rows along the germband. Finally, during midgut closure these cells spread regularly over the underlying circular visceral muscle primordium.
Identifier: FBbt:00017008
Synonyms: caudal visceral mesoderm; CVM; longitudinal visceral muscle precursor; P1 LoViMus
Parent terms: is a developing embryonic structure; is a trunk visceral muscle primordium; part of late extended germ band embryo; part of dorsal closure embryo; part of caudal mesoderm
Child terms with annotated genes: hindgut visceral muscle primordium (11); midgut longitudinal visceral muscle primordium (2)
